very-long-chain (3R)-3-hydroxyacyl-CoA dehydratase activity
Schizosaccharomyces pombe, Gene Ontology annotations

Catalysis of the reaction: a very-long-chain (3R)-3-hydroxyacyl-CoA = H2O + a very-long-chain (2E)-enoyl-CoA. This reaction is the third (dehydration) step of the four-step fatty acid elongation cycle in the endoplasmic reticulum that extends fatty acids of C-16 or longer with an additional 2-C unit.

Identifier: GO:0102158
Synonyms: very-long-chain 3-hydroxyacyl-CoA dehydratase activity
Parent terms: is a (2E)-enoyl-CoA hydratase activity
Aspect: molecular function
Evidence codes: IEA electronic annotation; ISS sequence or structural similarity

Genes annotated directly (1):
- phs1 (phosphoprotein phosphatase Phs1): enables, IEA; ISS
